# Spinocerebellar ataxia

Organism: Homo sapiens
Source: Human Protein Atlas

Genes (46):
- AFG3L2 (AFG3 like matrix AAA peptidase subunit 2)
- ATXN1 (ataxin 1)
- ATXN10 (ataxin 10)
- ATXN2 (ataxin 2)
- ATXN3 (ataxin 3)
- ATXN7 (ataxin 7)
- BEAN1 (brain expressed associated with NEDD4 1)
- CACNA1A (calcium voltage-gated channel subunit alpha1 A)
- CACNA1G (calcium voltage-gated channel subunit alpha1 G)
- CCDC88C (coiled-coil and HOOK domain protein 88C)
- DAB1 (DAB adaptor protein 1)
- DAGLA (diacylglycerol lipase alpha)
- EEF2 (eukaryotic translation elongation factor 2)
- ELOVL4 (ELOVL fatty acid elongase 4)
- ELOVL5 (ELOVL fatty acid elongase 5)
- FAT2 (FAT atypical cadherin 2)
- FGF14 (fibroblast growth factor 14)
- GDAP2 (ganglioside induced differentiation associated protein 2)
- GRM1 (glutamate metabotropic receptor 1)
- ITPR1 (inositol 1,4,5-trisphosphate receptor type 1)
- KCNC3 (potassium voltage-gated channel subfamily C member 3)
- KCND3 (potassium voltage-gated channel subfamily D member 3)
- MME (membrane metalloendopeptidase)
- NOP56 (NOP56 ribonucleoprotein)
- NPTX1 (neuronal pentraxin 1)
- PDYN (prodynorphin)
- PLD3 (phospholipase D family member 3)
- PNPT1 (polyribonucleotide nucleotidyltransferase 1)
- PPP2R2B (protein phosphatase 2 regulatory subunit Bbeta)
- PRKCG (protein kinase C gamma)
- PUM1 (pumilio RNA binding family member 1)
- SAMD9L (sterile alpha motif domain containing 9 like)
- SCYL1 (SCY1 like pseudokinase 1)
- SNX14 (sorting nexin 14)
- SPTBN2 (spectrin beta, non-erythrocytic 2)
- STUB1 (STIP1 homology and U-box containing protein 1)
- TBP (TATA-box binding protein)
- TDP2 (tyrosyl-DNA phosphodiesterase 2)
- TGM6 (transglutaminase 6)
- THAP11 (THAP domain containing 11)
- TMEM240 (transmembrane protein 240)
- TPP1 (tripeptidyl peptidase 1)
- TRPC3 (transient receptor potential cation channel subfamily C member 3)
- TTBK2 (tau tubulin kinase 2)
- VPS41 (VPS41 subunit of HOPS complex)
- ZFHX3 (zinc finger homeobox 3)
